# PMC11373733-ABR-13-34_Suppl1.pdf-62-IRF1-AS1_IRF1

Organism: Homo sapiens
Source: Harmonizome dataset Rummagene Transcription Factor Associations 2026
Set type: transcription factor
Association: gene-transcription factor associations from automated text-mining of biomedical literature
Measurement: association by text-mining

Genes (37):
AAK1, ADH1C, APC2, APH1B, AS3MT, ATF4, ATF7, ATP10D, BBIP1, CD207, CHD3, CHURC1, CYP4X1, F8, GALNT11, KAT5, LRAT, LRRC70, MPV17L, NTAN1, PARVA, PGA3, POLDIP3, PRKACA, PURA,
RCOR3, SDK1, SELENOM, SORBS3, SPOP, SULT1C4, SYT2, TBCEL, TLR9, TMEM63C, UBE2G2, ZNF304

Study: PMC11373733
